# thrombocytopenia-absent radius syndrome

Organism: Homo sapiens
Source: Enrichr library Jensen DISEASES
Set type: genes associated with a disease
Resource: http://diseases.jensenlab.org/

Genes (9):
- BCL9 (BCL9 transcription coactivator)
- GJA5 (gap junction protein alpha 5)
- FMO5 (flavin containing dimethylaniline monoxygenase 5)
- GJA8 (gap junction protein alpha 8)
- HYDIN (HYDIN axonemal central pair apparatus protein)
- RBM8A (RNA binding motif protein 8A)
- PRKAB2 (protein kinase AMP-activated non-catalytic subunit beta 2)
- CHD1L (chromodomain helicase DNA binding protein 1 like)
- ACP6 (acid phosphatase 6, lysophosphatidic)
